microRNA set: epithelial cell apoptotic process involved in palatal shelf morphogenesis (GO:1990134)
Species: Mus musculus
Database: miEAA, GO Annotations indirect mature

microRNAs (7):
mmu-miR-466i-3p mmu-miR-1197-3p mmu-miR-466m-3p mmu-miR-362-3p mmu-miR-329-3p mmu-miR-466o-3p mmu-miR-466f-3p
